microRNA set: STOML2
Species: Homo sapiens
Database: miEAA, NPInter mature

microRNAs (11):
hsa-miR-1207-3p, hsa-miR-187-3p, hsa-miR-1909-3p, hsa-miR-302f, hsa-miR-31-5p, hsa-miR-4267, hsa-miR-516a-3p, hsa-miR-516b-3p, hsa-miR-548s, hsa-miR-615-3p, hsa-miR-940
